PMC2670969__F4
Homo sapiens, Harmonizome dataset PFOCR Pathway Figure Associations 2024

PBT-1 induced genes in different pathways according to the KEGG and BIOCARTA pathway databases (Pathway Figure Optical Character Recognition, )

Study: PMC2670969
Link: https://pfocr.wikipathways.org/figures/PMC2670969__F4.html
Set type: pathway
Association: protein-pathway associations extracted from figures in published literature
Measurement: association by literature curation

Genes (13):
- BAD (BCL2 associated agonist of cell death)
- CCND2 (cyclin D2)
- CCND3 (cyclin D3)
- CCNH (cyclin H)
- CDC25A (cell division cycle 25A)
- CDK1 (cyclin dependent kinase 1)
- CDK2 (cyclin dependent kinase 2)
- CDK4 (cyclin dependent kinase 4)
- CDK6 (cyclin dependent kinase 6)
- CDK7 (cyclin dependent kinase 7)
- GHR (growth hormone receptor)
- MTOR (mechanistic target of rapamycin kinase)
- PDK1 (pyruvate dehydrogenase kinase 1)
